mmu-let-7e-5p
Mus musculus, Enrichr library miRTarBase 2017

Set type: experimentally supported targets of a microRNA
Resource: http://mirtarbase.mbc.nctu.edu.tw/

Genes (25):
Anapc2, Armc2, Atp2b2, Col1a1, Col1a2, Col24a1, Col27a1, Col3a1, Eif3j1, Fbxl14, Gnl3l, Ifnar1, Il10, Il13, Itga1, Itga4, Meis2, Msi2, Nf2, Nup214, Scd1, Thbs1, Tlr4, Trim71, ZNF444
